Highly expressed in Chondroblast
Mus musculus, miEAA, Cellular miRNAome Highly expressed mature

microRNAs (11):
- mmu-let-7c-5p
- mmu-let-7f-5p
- mmu-miR-100-5p
- mmu-miR-10b-5p
- mmu-miR-125b-5p
- mmu-miR-127-3p
- mmu-miR-143-3p
- mmu-miR-21a-5p
- mmu-miR-22-3p
- mmu-miR-221-3p
- mmu-miR-27a-3p
